# larval fpCC neuron

Organism: Drosophila melanogaster
Source: Alliance of Genome Resources curated wild-type expression

Larval primary interneuron that is the most medial cell of the NB7-1 primary lineage (Schmid et al., 1999). It projects anteriorly in a medial fascicle of the ipsilateral connective, then across the anterior commissure and then anteriorly in the contralateral connective (Schmid et al., 1999).

Genes expressed here (1):
- eve (even skipped): (embryonic stage 12, immunohistochemistry) PMID:14973280

Identifier: FBbt:00001449
Synonyms: FP cell; fpCC; friend of pCC cell
Parent terms: is a lineage NB7-1 primary interneuron; is a larval interneuron; part of larval ventral nerve cord
